# regulation of cytoplasmic pattern recognition receptor signaling pathway

Organism: Homo sapiens
Source: Gene Ontology annotations
Aspect: biological process
Evidence codes: IDA direct assay; IEA electronic annotation

Any process that modulates the frequency, rate or extent of a cytoplasmic pattern recognition receptor signaling pathway.

Genes annotated directly (2):
- MIR708 (microRNA 708): involved in, IDA (occurs in macrophage) PMID:31599428
- HSPA8 (heat shock protein family A (Hsp70) member 8): involved in, IEA

Further genes annotated to more specific terms (152):
AARS2, ABHD17A, ABHD8, ADCY7, AKT1, ANKRD17, AURKB, BANF1, BIRC2, BIRC3, BRCC3, BTK, C1QBP, CARD8, CASP1, CASR, CD36, CPTP, CSNK1A1, DDX3X, DDX60, DHX33, DHX35, DHX58, EGFR,
EIF2AK2, ENPP3, ERBIN, F2RL1, FAM120A, FBXL2, FCRL3, GBP2, GBP5, GNAS, GPATCH3, GRAMD4, HDAC6, HERC5, HERC6, HMGB1, HSPA1A, HSPA1B, IFI16, IRGM, ITCH, KAT2A, KCNK13, KCNK6, LAMP2,
LATS1, LATS2, LILRA4, LYN, LYPLAL1, MAP3K7, MAPK8, MARCHF5, MARK4, MAVS, MEFV, MIR4691, MSR1, MT-RNR2, MUL1, MYD88, MYO1F, NAGK, NEK7, NLRC3, NLRX1, NOP53, NPLOC4, OASL, OGT,
OR6A2, P2RX7, PARP1, PCBP2, PELI2, PIKFYVE, PLCG2, PLD3, PPP2CA, PPP6C, PPT1, PRKD1, PRKDC, PRMT5, PTPN22, PTPRS, PUM1, PUM2, PYDC2, PYDC5, RAB7B, RIOK3, RNF125, RNF170, RNF39,
RSAD2, RTN4, SEC14L1, SLC15A2, SLC15A3, SLC15A4, SLC19A1, SLC46A2, SMPDL3A, SPSB3, SRC, STMP1, SYK, TAB1, TARBP2, TASL, TAX1BP1, TIRAP, TKFC, TLR4, TLR6, TLR9, TNFAIP3, TREM2, TREML4,
TREX1, TRIM10, TRIM11, TRIM15, TRIM3, TRIM31, TRIM65, TRIM69, TSPAN6, UBQLN1, UFD1, USP15, USP17L2, USP18, USP50, WDFY1, XIAP, ZC3HAV1, ZCCHC3, ZDHHC1, ZDHHC12, ZDHHC18, ZDHHC3, ZDHHC5, ZDHHC9,
ZNFX1, ZNRF4

Identifier: GO:0039531
Synonyms: regulation of cytosolic pattern recognition receptor signaling pathway
Parent terms: is a regulation of pattern recognition receptor signaling pathway; is a regulation of intracellular signal transduction
Regulates: regulates cytoplasmic pattern recognition receptor signaling pathway
Child terms with annotated genes: regulation of toll-like receptor 3 signaling pathway (9); regulation of toll-like receptor 7 signaling pathway (6); regulation of toll-like receptor 8 signaling pathway (3); regulation of toll-like receptor 9 signaling pathway (19); negative regulation of cytoplasmic pattern recognition receptor signaling pathway (70); regulation of MDA-5 signaling pathway (7); regulation of RIG-I signaling pathway (23); regulation of nucleotide-binding domain, leucine rich repeat containing receptor signaling pathway (14); regulation of inflammasome-mediated signaling pathway (58); positive regulation of cGAS/STING signaling pathway (17)
